Organism: Homo sapiens
Source: Harmonizome dataset HMDB Metabolites of Enzymes
Set type: metabolite
Association: protein-metabolite associations by manual literature curation
Measurement: association by literature curation

Genes (34):
- PNPLA4 (patatin like domain 4, phospholipase and triacylglycerol lipase)
- SLC27A1 (solute carrier family 27 member 1)
- DGAT2 (diacylglycerol O-acyltransferase 2)
- APOA5 (apolipoprotein A5)
- PNLIPRP2 (pancreatic lipase related protein 2 (gene/pseudogene))
- MGLL (monoglyceride lipase)
- CD36 (CD36 molecule (CD36 blood group))
- PNLIP (pancreatic lipase)
- APOA1 (apolipoprotein A1)
- APOB (apolipoprotein B)
- APOC3 (apolipoprotein C3)
- CES1 (carboxylesterase 1)
- DGAT1 (diacylglycerol O-acyltransferase 1)
- MOGAT1 (monoacylglycerol O-acyltransferase 1)
- CPT2 (carnitine palmitoyltransferase 2)
- LIPE (lipase E, hormone sensitive type)
- PNLIPRP1 (pancreatic lipase related protein 1)
- LIPF (lipase F, gastric type)
- CPT1B (carnitine palmitoyltransferase 1B)
- LIPA (lipase A, lysosomal acid type)
- PLB1 (phospholipase B1)
- MOGAT3 (monoacylglycerol O-acyltransferase 3)
- CETP (cholesteryl ester transfer protein)
- MTTP (microsomal triglyceride transfer protein)
- LPL (lipoprotein lipase)
- APOA4 (apolipoprotein A4)
- CPT1A (carnitine palmitoyltransferase 1A)
- LIPG (lipase G, endothelial type)
- MOGAT2 (monoacylglycerol O-acyltransferase 2)
- LIPC (lipase C, hepatic type)
- P4HB (prolyl 4-hydroxylase subunit beta)
- APOE (apolipoprotein E)
- PNPLA3 (patatin like domain 3, 1-acylglycerol-3-phosphate O-acyltransferase)
- CEL (carboxyl ester lipase)

Gene set: TG(18:3(9Z,12Z,15Z)/18:4(6Z,9Z,12Z,15Z)/22:6(4Z,7Z,10Z,13Z,16Z,19Z))
Link: http://www.hmdb.ca/metabolites/HMDB55321
